# regulation of type B pancreatic cell proliferation

Organism: Rattus norvegicus
Source: Gene Ontology annotations
Aspect: biological process
Evidence codes: IMP mutant phenotype; ISO sequence orthology; ISS sequence or structural similarity

Any process that modulates the frequency, rate or extent of type B pancreatic cell proliferation.

Genes annotated directly (8):
- Fmc1 (formation of mitochondrial complex V assembly factor 1): acts upstream of or within, ISO
- Men1 (menin 1): involved in, IMP PMID:24157940
- Nr4a3 (nuclear receptor subfamily 4, group A, member 3): involved in, IMP PMID:24706823
- Nr4a1 (nuclear receptor subfamily 4, group A, member 1): involved in, IMP PMID:24706823
- Sgpp2 (sphingosine-1-phosphate phosphatase 2): involved in, ISO
- Nr1d1 (nuclear receptor subfamily 1, group D, member 1): involved in, ISS; ISO
- Errfi1 (ERBB receptor feedback inhibitor 1): involved in, IMP PMID:23384834
- Birc5 (baculoviral IAP repeat-containing 5): acts upstream of or within, ISO

Further genes annotated to more specific terms (5):
- Nupr1 (nuclear protein 1, transcriptional regulator)
- Reg1a (regenerating family member 1 alpha)
- Cartpt (CART prepropeptide)
- Ptprn (protein tyrosine phosphatase, receptor type, N)
- Wdr13 (WD repeat domain 13)

Identifier: GO:0061469
Parent terms: is a regulation of epithelial cell proliferation
Regulates: regulates type B pancreatic cell proliferation
Child terms with annotated genes: negative regulation of type B pancreatic cell proliferation (2); positive regulation of type B pancreatic cell proliferation (3)
